Gene set: Retinal Vasculitis
Species: Homo sapiens
Database: Harmonizome dataset HuGE Navigator Gene-Phenotype Associations
Set type: phenotype
Association: gene-phenotype associations by automated GWAS curation
Measurement: genetic association by text-mining

Genes (16):
IL6, PROZ, CCL5, TNF, IFNG, HLA-DRB1, NOS3, HLA-A, ACE, CCL2, HLA-DQB1, CX3CR1, IL10, HLA-B, VKORC1, PTPN22
